# rigid spine muscular dystrophy 1

Organism: Xenopus tropicalis
Source: Alliance of Genome Resources disease annotations
Evidence codes: IEA electronic annotation

A congenital muscular dystrophy characterized by intrasarcoplasmic aggregates of desmin resulting in spinal rigidity, abnormal posture (limitation of neck and trunk flexure), progressive scoliosis of the spine, early marked cervico-axial muscle weakness with relatively preserved strength and function of the extremities and progressive respiratory insufficiency that has material basis in homozygous or compound heterozygous mutation in the SEPN1 gene on chromosome 1p36.

Associated genes (1):
- selenon (selenoprotein N): implicated via orthology, IEA based on SELENON (Hsa), Selenon (Mmu)

Identifier: DOID:0110633
Synonyms: classic MMD; classic multiminicore disease; classic multiminicore myopathy; CMYP3; congenital muscular dystrophy, merosin positive with early spine rigidity; congenital muscular dystrophy with rigid spine
Parent terms: is a congenital muscular dystrophy; is a autosomal recessive disease; is a scoliosis
